LOC105374325 (uncharacterized LOC105374325)
Homo sapiens, LncTarD

Positively regulated targets (2):
- BAX (BCL2 associated X, apoptosis regulator): Focal segmental glomerulosclerosis, ceRNA(miR-34c;miR-196a/b), apoptosis process(+); PMID 30389788
- BAK1 (BCL2 antagonist/killer 1): Focal segmental glomerulosclerosis, ceRNA(miR-34c;miR-196a/b), apoptosis process(+); PMID 30389788
